Organism: Xenopus tropicalis
Source: Gene Ontology annotations
Aspect: biological process
Evidence codes: IBA biological aspect of ancestor; IEA electronic annotation; ISS sequence or structural similarity

Genes annotated directly (2):
- accs (1-aminocyclopropane-1-carboxylate synthase homolog (inactive)): involved in, IBA
- pm20d1 (peptidase M20 domain containing 1): acts upstream of or within, ISS; IEA

Genes annotated directly: acts upstream of or within, IEA (15):
acy1.3, cad, otc, ddc, aspg, got1, srr, tha1, hdc, thnsl1, tat, sds, acy1, hgd, glud1

Further genes annotated to more specific terms (160):
aars1 aars2 aarsd1 aasdh aass abat acmsd adi1 afmid agxt agxt2 ahcy ahcyl2 aldh18a1 aldh5a1 aldh6a1 amdhd1 amt apip arg1 arg2 asl asns asrgl1 ass1
bcat1 bcat2 bckdha bckdhb blmh carnmt1 carns1 cars1 cars2 cbs cdo1 cps1 cth dalrd3 dao dars1 dars2 dbt ddah1 ddo dglucy dmgdh dpyd ears2 enoph1
eprs1 fah fars2 farsa farsb gad1 gad1.2 gad2 gars1 gatb gatc gcat gcsh gldc gls gls2 glull glull.1 got2 gpt gpt2 gstz1 haao hacl2 hal
hal.2 hars1 hars2 hibadh hibch hmgcl hmgcll1 hpd hpd-like.2 hpdl iars1 iars2 ido2 il4i1 ivd kars1 kmo kynu lars1 lars2 LOC100486129 LOC100494108 LOC100496394 LOC100497391 LOC100498257
lrrc47 mars1 mars2 mccc2 MGC75760 mri1 mtap mthfd1 mthfr mtr nadsyn1 nags nars1 nars2 nit2 noxred1 oat pah pars2 phgdh pipox prodh prodh2 psat1 psph
pycr1 pycr3 qars1 qrsl1 rars1 rars2 sardh sars1 sars2 sdsl sephs1 sephs3 shmt1 shmt2 slc25a44 stag1 tars1 tars2 tars3 tdh tdo2 th th2 tph1 tph2
upb1 uroc1 vars1 vars2 wars1 wars2 XB5822195 XB5906919 yars1 yars2

GO term: amino acid metabolic process
The chemical reactions and pathways involving amino acids, carboxylic acids containing one or more amino groups.
Identifier: GO:0006520
Synonyms: cellular amino acid metabolic process; cellular amino acid metabolism
Parent terms: is a primary metabolic process
Child terms with annotated genes: arginine metabolic process (9); aspartate metabolic process (3); glutamate metabolic process (6); amino acid biosynthetic process (39); amino acid catabolic process (66); aromatic amino acid metabolic process (25); branched-chain amino acid metabolic process (16); carnosine metabolic process (2); amino acid activation (45); proteinogenic amino acid metabolic process (99); non-proteinogenic amino acid metabolic process (22)
